# PMC6538374-elife-45672-supp1.xlsx-Most Affected Genes SMARCB1 KD-Top Upregulated Genes AR

Organism: Homo sapiens
Source: Enrichr library Rummagene transcription factors
Set type: gene sets mined from supplementary tables of open-access papers
Resource: https://rummagene.com/

Genes (10):
FEZF1, FGF8, HHEX, MEOX2, PCDH8, SHISA3, SIX6, SLC17A6, SOX21, ZIC1

Study: PMC6538374
